Organism: Danio rerio
Source: Gene Ontology annotations
Aspect: molecular function
Evidence codes: IBA biological aspect of ancestor; IEA electronic annotation

Genes annotated directly (2):
- gabrr1: enables, IBA
- gabrr3b: enables, IBA

Genes annotated directly: enables, IEA; IBA (6):
gabrr2a, gabrb3, gabrb4, gabrd, gabrb2a, gabrb1

Genes annotated directly: contributes to, IBA | enables, IEA (6):
gabra1, gabra2a, gabra5, gabra6a, gabra6b, gabrg1

Genes annotated directly: enables, IEA (7):
gabrg2, gabrz, gabrb2b, gabrp, gabrg3, gabra2b, gabra3

GO term: GABA-A receptor activity
Combining with the amino acid gamma-aminobutyric acid (GABA, 4-aminobutyrate) to initiate a change in cell activity. GABA-A receptors function as chloride channels.
Identifier: GO:0004890
Synonyms: ionotropic GABA receptor activity
Parent terms: is a GABA receptor activity
